Relations of Homo sapiens SEMA3D in curated interaction databases, through Pathway Commons

SEMA3D interacts with HNRNPM (IntAct/BioGRID) [PMID 30021884]; MKRN2 (BioGRID) [PMID 32460013]; PDGFRA (BioGRID) [PMID 33961781]; SEMA3C (BioGRID) [PMID 33961781].